GO term: vesicle cytoskeletal trafficking
Species: Danio rerio
Database: Gene Ontology annotations
Description: The directed movement of a vesicle along a cytoskeletal fiber such as a microtubule or and actin filament, mediated by motor proteins.
Identifier: GO:0099518
Synonyms: cytoskeletal fiber-based vesicle localization; vesicle cytoskeletal transport
Parent terms: is a cytoskeleton-dependent intracellular transport; is a establishment of vesicle localization
Child terms with annotated genes: vesicle transport along microtubule (17); synaptic vesicle cytoskeletal transport (3); dense core granule cytoskeletal transport (1)
Aspect: biological process
Evidence codes: IBA biological aspect of ancestor; IMP mutant phenotype

Genes annotated directly (2):
- f8a (coagulation factor VIII associated): involved in, IBA
- synj1 (synaptojanin 1): acts upstream of or within, IMP PMID:27417116

Further genes annotated to more specific terms (17):
bicdl1, bicdl2, dtnbp1a, htt, kif16bb, kif1ab, kif23, kif5aa, kif5c, ndel1a, ndel1b, si:ch211-235m3.5, stard9, trak1a, trim46a, trim46b, vamp7
